Organism: Homo sapiens
Source: Enrichr library Rummagene transcription factors
Set type: gene sets mined from supplementary tables of open-access papers
Resource: https://rummagene.com/

Genes (180):
SCOC, THAP2, HECTD2, METTL14, CIART, RASD1, KLHL2, SMG8, FDXACB1, PHF24, GLCCI1, EXOSC3, SLC16A9, BCL10, AP3M1, GSTO2, PPP6R1, SNX30, DCK, ZCCHC2, TSHZ1, AHDC1, NUS1, SERGEF, GLOD4,
ULBP2, CGRRF1, MRPS6, RCAN1, FLRT3, ZNF90, GLCE, ZNF732, ABCB6, ZNF728, PDCD11, ATG14, UPK2, NCOA1, GRSF1, MCTS2, CDC25A, KRABD3, PIK3R4, MED15, TMCO6, RBM45, MFAP1, ALG2, TBP,
RADIL, MOB1A, PUS10, ZDHHC12, ULBP3, UBE4A, ANP32A, COQ4, FAF2, ZNF726, ZBTB39, ZNF595, TMEM33, SMIM5, ULBP1, BCKDK, ASTE1, COG2, EBAG9, NUP153, MRPS25, CTDSP1, BET1L, ZNF716, MEPCE,
ADAT1, VPS37C, SLC67A2, JPH1, FBXO41, LPCAT1, ZKSCAN1, DNPEP, ANP32CP, PITPNM1, TLCD1, AKT3, TRIM56, SLC16A5, ZNF117, MPI, LGALSL, ELFN1, CCDC9, JRK, POLR1F, PRR7, ZNF490, RNPEPL1, CHD8,
TIMCC, TYW5, SRF, AQP11, ZNF708, MRFAP1L1, VPS4B, ZSCAN25, TMEM74B, R3HDM4, RNF19B, WDR73, SYT2, ABHD13, HMGCR, FAM8A1, CASKIN1, WEE1, NAIF1, MRFAP1, DBP, NEB, PPP1R3E, EDEM3, RFT1,
PALB2, MEGF8, DCAF17, CDK9, TWNK, KIF26A, ZNF718, SRGAP2, DAPK3, ARHGAP45, PSMD12, SLC35D2, OSR1, TUBB4B, TBCCD1, SNAPC5, SLC30A6, SLC11A2, ZSWIM5, HOXB2, ZBTB4, MEIS1, FAM78A, PTPRS, TOPORS,
ELOVL5, TBC1D13, TRIM13, NELFA, HARBI1, FGFR1OP2, TBC1D20, VHL, MSTO1, PDP2, ARHGEF10L, INTS9, DCAF5, CBX4, TUSC2, QTRT2, AGGF1, SLC35B4, TTL, FGFR1, GAR1, EIF5, PPP4R2, GTF3C1, DDHD2,
UBLCP1, PRRC2C, AAR2, KCNA4, SNX25

Gene set: PMC6538380-elife-42374-supp3.xlsx-human-sp-ENSG00000007866 TEAD3
Study: PMC6538380
